positive regulation of transcription by RNA polymerase III
Bos taurus, Gene Ontology annotations

Any process that activates or increases the frequency, rate or extent of transcription mediated by RNA polymerase III.

Identifier: GO:0045945
Synonyms: positive regulation of transcription from Pol III promoter; positive regulation of transcription from RNA polymerase III promoter; up regulation of transcription from RNA polymerase III promoter; up-regulation of transcription from RNA polymerase III promoter; upregulation of transcription from RNA polymerase III promoter
Parent terms: is a regulation of transcription by RNA polymerase III; is a positive regulation of DNA-templated transcription
Regulates: positively regulates transcription by RNA polymerase III
Aspect: biological process
Evidence codes: IBA biological aspect of ancestor; IEA electronic annotation; ISS sequence or structural similarity

Genes annotated directly (2):
- ICE2 (interactor of little elongation complex ELL subunit 2): involved in, ISS; IBA
- BDP1 (B double prime 1, subunit of RNA polymerase III transcription initiation factor IIIB): involved in, IBA

Genes annotated directly: involved in, IEA (13):
- AR (androgen receptor)
- BAZ1B (bromodomain adjacent to zinc finger domain 1B)
- BRF2 (BRF2 RNA polymerase III transcription initiation factor subunit)
- CHD8 (chromodomain helicase DNA binding protein 8)
- DDX21 (DExD-box helicase 21)
- DEK (DEK proto-oncogene)
- ELL (elongation factor for RNA polymerase II)
- ERCC6 (ERCC excision repair 6, chromatin remodeling factor)
- ICE1 (interactor of little elongation complex ELL subunit 1)
- MTOR (mechanistic target of rapamycin kinase)
- RPTOR (regulatory associated protein of MTOR complex 1)
- SMARCA5 (SWI/SNF related, matrix associated, actin dependent regulator of chromatin, subfamily a, member 5)
- ZC3H8 (zinc finger CCCH-type containing 8)
